# KCNJ8

Organism: Homo sapiens
Source: miEAA, miRTarBase mature

microRNAs (23):
hsa-miR-17-5p, hsa-miR-20a-5p, hsa-miR-302b-3p, hsa-miR-106a-5p, hsa-miR-373-3p, hsa-miR-302e, hsa-miR-20b-5p, hsa-miR-302c-3p, hsa-miR-5003-3p, hsa-miR-520d-3p, hsa-miR-93-5p, hsa-miR-556-3p, hsa-miR-520a-3p, hsa-miR-519d-3p, hsa-miR-302a-3p, hsa-miR-520e-3p, hsa-miR-520c-3p, hsa-miR-526b-3p, hsa-miR-512-3p, hsa-miR-372-3p, hsa-miR-106b-5p, hsa-miR-302d-3p, hsa-miR-520b-3p
